Organism: Homo sapiens
Source: Harmonizome dataset GO Biological Process Annotations 2023
Set type: biological process
Association: gene-biological process associations from curated gene annotations
Measurement: association by literature curation

Genes (9):
- SLC7A7 (solute carrier family 7 member 7)
- SLC66A1 (solute carrier family 66 member 1)
- SLC7A6 (solute carrier family 7 member 6)
- SLC25A15 (solute carrier family 25 member 15)
- SLC25A2 (solute carrier family 25 member 2)
- CLN3 (CLN3 lysosomal/endosomal transmembrane protein, battenin)
- SLC7A1 (solute carrier family 7 member 1)
- SLC38A9 (solute carrier family 38 member 9)
- SLC25A29 (solute carrier family 25 member 29)

Gene set: L-arginine transmembrane transport
The directed movement of L-arginine across a membrane. (Gene Ontology, GO_1903400)
Link: http://amigo.geneontology.org/amigo/term/GO_1903826
